Organism: Homo sapiens
Source: Orphanet rare diseases and associated genes

Associated genes (1):
- IDH2 (isocitrate dehydrogenase (NADP(+)) 2): biomarker tested, PMID:19228619 PMID:19554337 PMID:23109653

Disease: Anaplastic oligoastrocytoma
A rare and aggressive glial tumor of the central nervous system, that usually presents in adults with seizures, is most often located in the cerebral hemispheres and that is associated with a very poor prognosis.
Identifier: ORPHA:251663
Parent terms: is a Oligoastrocytic tumor
